Organism: Homo sapiens
Source: miEAA, miRTarBase mature

microRNAs (2):
hsa-miR-381-5p hsa-miR-32-5p

microRNA set: NEFL
